Organism: Danio rerio
Source: Alliance of Genome Resources curated wild-type expression
Aspect: zebrafish anatomy

Genes expressed here (9):
- sncb (synuclein, beta): (Adult, RNA in situ) PMID:22128150
- reln (reelin): (Adult, immunohistochemistry) PMID:31323192; (Larval:Protruding-mouth, RNA in situ) PMID:25528982; 1 more
- slc17a7a (solute carrier family 17 member 7a): (Larval:Days 14-20, immunohistochemistry) PMID:31323192; (Juvenile:Days 30-44, immunohistochemistry) PMID:31323192; 4 more
- atxn7 (ataxin 7): (Adult, RNA in situ) PMID:23226359
- srrm4 (serine/arginine repetitive matrix 4): (Larval:Day 6, RNA in situ) PMID:40053833
- relnl (reelin, like): (Hatching:Long-pec, RNA in situ) PMID:36650939
- neurod1 (neuronal differentiation 1): (Larval:Protruding-mouth, immunohistochemistry) PMID:20388506; (Larval:Protruding-mouth, RNA in situ) PMID:20388506; 4 more
- dyrk1ab (dual-specificity tyrosine-(Y)-phosphorylation regulated kinase 1A, b): (Adult, RNA in situ) PMID:34090874; (Larval:Day 5, RNA in situ) PMID:34090874
- dyrk1aa (dual-specificity tyrosine-(Y)-phosphorylation regulated kinase 1A, a): (Larval:Day 5, RNA in situ) PMID:34090874; (Adult, RNA in situ) PMID:34090874

Structure: cerebellar granule cell
Granule cell that is part of the cerebellum.
Identifier: ZFA:0001691
Parent terms: is a granule cell; part of granular layer corpus cerebelli; part of granular layer valvula cerebelli
